aerobic electron transport chain
Homo sapiens, Harmonizome dataset GO Biological Process Annotations 2023

A process in which a series of electron carriers operate together to transfer electrons from donors such as NADH and FADH2 to oxygen to generate a transmembrane electrochemical gradient. (Gene Ontology, GO_0019646)

Link: http://amigo.geneontology.org/amigo/term/GO_0019646
Set type: biological process
Association: gene-biological process associations from curated gene annotations
Measurement: association by literature curation

Genes (69):
- AFG1L (AFG1 like ATPase)
- COX15 (cytochrome c oxidase assembly factor COX15)
- COX4I1 (cytochrome c oxidase subunit 4I1)
- COX4I2 (cytochrome c oxidase subunit 4I2)
- COX5A (cytochrome c oxidase subunit 5A)
- COX5B (cytochrome c oxidase subunit 5B)
- COX6A1 (cytochrome c oxidase subunit 6A1)
- COX6A2 (cytochrome c oxidase subunit 6A2)
- COX6B1 (cytochrome c oxidase subunit 6B1)
- COX6C (cytochrome c oxidase subunit 6C)
- COX7A2 (cytochrome c oxidase subunit 7A2)
- COX7B (cytochrome c oxidase subunit 7B)
- COX7C (cytochrome c oxidase subunit 7C)
- COX8A (cytochrome c oxidase subunit 8A)
- COXFA4 (cytochrome c oxidase associated subunit FA4)
- CYC1 (cytochrome c1)
- CYCS (cytochrome c, somatic)
- MTCO2P12 (MT-CO2 pseudogene 12)
- NDUFA1 (NADH:ubiquinone oxidoreductase subunit A1)
- NDUFA10 (NADH:ubiquinone oxidoreductase subunit A10)
- NDUFA2 (NADH:ubiquinone oxidoreductase subunit A2)
- NDUFA3 (NADH:ubiquinone oxidoreductase subunit A3)
- NDUFA5 (NADH:ubiquinone oxidoreductase subunit A5)
- NDUFA6 (NADH:ubiquinone oxidoreductase subunit A6)
- NDUFA7 (NADH:ubiquinone oxidoreductase subunit A7)
- NDUFA8 (NADH:ubiquinone oxidoreductase subunit A8)
- NDUFA9 (NADH:ubiquinone oxidoreductase subunit A9)
- NDUFAB1 (NADH:ubiquinone oxidoreductase subunit AB1)
- NDUFAF1 (NADH:ubiquinone oxidoreductase complex assembly factor 1)
- NDUFB1 (NADH:ubiquinone oxidoreductase subunit B1)
- NDUFB10 (NADH:ubiquinone oxidoreductase subunit B10)
- NDUFB2 (NADH:ubiquinone oxidoreductase subunit B2)
- NDUFB3 (NADH:ubiquinone oxidoreductase subunit B3)
- NDUFB4 (NADH:ubiquinone oxidoreductase subunit B4)
- NDUFB5 (NADH:ubiquinone oxidoreductase subunit B5)
- NDUFB6 (NADH:ubiquinone oxidoreductase subunit B6)
- NDUFB7 (NADH:ubiquinone oxidoreductase subunit B7)
- NDUFB8 (NADH:ubiquinone oxidoreductase subunit B8)
- NDUFB9 (NADH:ubiquinone oxidoreductase subunit B9)
- NDUFC1 (NADH:ubiquinone oxidoreductase subunit C1)
- NDUFC2 (NADH:ubiquinone oxidoreductase subunit C2)
- NDUFS1 (NADH:ubiquinone oxidoreductase core subunit S1)
- NDUFS2 (NADH:ubiquinone oxidoreductase core subunit S2)
- NDUFS3 (NADH:ubiquinone oxidoreductase core subunit S3)
- NDUFS4 (NADH:ubiquinone oxidoreductase subunit S4)
- NDUFS5 (NADH:ubiquinone oxidoreductase subunit S5)
- NDUFS6 (NADH:ubiquinone oxidoreductase subunit S6)
- NDUFS7 (NADH:ubiquinone oxidoreductase core subunit S7)
- NDUFS8 (NADH:ubiquinone oxidoreductase core subunit S8)
- NDUFV1 (NADH:ubiquinone oxidoreductase core subunit V1)
- NDUFV2 (NADH:ubiquinone oxidoreductase core subunit V2)
- NDUFV3 (NADH:ubiquinone oxidoreductase subunit V3)
- SDHA (succinate dehydrogenase complex flavoprotein subunit A)
- SDHAF2 (succinate dehydrogenase complex assembly factor 2)
- SDHB (succinate dehydrogenase complex iron sulfur subunit B)
- SDHC (succinate dehydrogenase complex subunit C)
- SDHD (succinate dehydrogenase complex subunit D)
- SLC25A51 (solute carrier family 25 member 51)
- UQCC3 (ubiquinol-cytochrome c reductase complex assembly factor 3)
- UQCR10 (ubiquinol-cytochrome c reductase, complex III subunit X)
- UQCR11 (ubiquinol-cytochrome c reductase, complex III subunit XI)
- UQCRB (ubiquinol-cytochrome c reductase binding protein)
- UQCRC1 (ubiquinol-cytochrome c reductase core protein 1)
- UQCRC2 (ubiquinol-cytochrome c reductase core protein 2)
- UQCRFS1 (ubiquinol-cytochrome c reductase, Rieske iron-sulfur polypeptide 1)
- UQCRFS1P1 (ubiquinol-cytochrome c reductase, Rieske iron-sulfur polypeptide 1 pseudogene 1)
- UQCRH (ubiquinol-cytochrome c reductase hinge protein)
- UQCRHL (ubiquinol-cytochrome c reductase hinge protein like)
- UQCRQ (ubiquinol-cytochrome c reductase complex III subunit VII)
